polysaccharide catabolic process
Pseudomonas aeruginosa PAO1, Gene Ontology annotations

The chemical reactions and pathways resulting in the breakdown of a polysaccharide, a polymer of many (typically more than 10) monosaccharide residues linked glycosidically.

Identifier: GO:0000272
Synonyms: polysaccharide breakdown; polysaccharide catabolism; polysaccharide degradation
Parent terms: is a polysaccharide metabolic process; is a macromolecule catabolic process; is a carbohydrate catabolic process
Child terms with annotated genes: glucan catabolic process (4); alginic acid catabolic process (1)
Aspect: biological process
Evidence codes: IBA biological aspect of ancestor

Genes annotated directly (1):
- PA2163 (4-alpha-glucanotransferase): involved in, IBA

Further genes annotated to more specific terms (5):
bglX glgP algL PA2162 PA2160
